Organism: Caenorhabditis elegans
Source: Gene Ontology annotations
Aspect: biological process
Evidence codes: IBA biological aspect of ancestor; IEA electronic annotation; IMP mutant phenotype

Genes annotated directly (5):
- vha-5 (V-type proton ATPase 116 kDa subunit a 2): involved in, IMP PMID:17179093
- ida-1 (Receptor-type tyrosine-protein phosphatase-like ida-1): involved in, IBA
- ric-19 (Resistance to inhibitors of cholinesterase protein 19): involved in, IBA
- syx-4 (Putative syntaxin-4): involved in, IEA
- syx-3 (Putative syntaxin-3): involved in, IEA

Further genes annotated to more specific terms (79):
aak-2, acy-1, aex-1, aex-2, aex-3, aex-4, aex-5, aex-6, asic-1, asna-1, C18B2.5, cla-1, dec-7, dgk-1, DH11.5, dop-2, dpy-23, dsc-1, eat-17, egl-21, egl-3, egl-8, emb-9, fbxl-1, flp-2,
frpr-18, gar-3, gcy-9, gsa-1, hid-1, inx-16, lin-2, mctp-1, mef-2, mig-14, nlg-1, nlp-40, npr-1, pag-3, pdf-1, pkc-1, pop-1, pph-5, rab-37, rap-1, rbf-1, rho-1, ric-7, rig-6, rom-3,
rom-4, rund-1, sbt-1, sep-1, slo-1, slo-2, sng-1, snt-1, snt-2, snt-3, snt-4, snt-5, snt-6, snt-7, sphk-1, sue-1, T27E4.1, tbc-2, tom-1, unc-10, unc-17, unc-18, unc-26, unc-29, unc-32,
vha-12, vps-34, W09G3.8, ZK669.5

GO term: regulation of secretion
Any process that modulates the frequency, rate or extent of the controlled release of a substance from a cell or a tissue.
Identifier: GO:0051046
Parent terms: is a regulation of transport
Regulates: regulates secretion
Child terms with annotated genes: regulation of peptide secretion (3); regulation of excretion (20); positive regulation of secretion (35); negative regulation of secretion (10); regulation of secretion by cell (67)
